Organism: Rattus norvegicus
Source: Gene Ontology annotations
Aspect: molecular function
Evidence codes: ISO sequence orthology

Shown not to apply (2):
- Cry1 (cryptochrome circadian regulator 1): enables, ISO
- Cry2 (cryptochrome circadian regulator 2): enables, ISO

GO term: deoxyribodipyrimidine photo-lyase activity
Catalysis of the reaction: cyclobutadipyrimidine (in DNA) = 2 pyrimidine residues (in DNA). This reaction represents the reactivation of irradiated DNA by light.
Identifier: GO:0003904
Synonyms: CPD photolyase activity; deoxyribodipyrimidine photolyase activity
Parent terms: is a DNA photolyase activity
